mok
Homo sapiens, Harmonizome dataset GeneRIF Biological Term Annotations

MOK protein kinase. This gene belongs to the MAP kinase superfamily. The gene was found to be regulated by caudal type transcription factor 2 (Cdx2) protein. The encoded protein, which is localized to epithelial cells in the intestinal crypt, may play a role in growth arrest and differentiation of cells of upper crypt and lower villus regions. Multiple alternatively spliced transcript variants encoding different isoforms have been observed for this gene. [provided by RefSeq, Dec 2012] (NCBI Entrez Gene Database, 5891)

Set type: biological term
Association: gene-biological term associations from literature-supported statements describing functions of genes
Measurement: association by literature curation

Genes (2):
CDX2, MOK
